cation transmembrane transport
Mus musculus, miEAA, miRPathDB GO Biological process mature

microRNAs (8):
mmu-miR-151-5p mmu-miR-1983 mmu-miR-1b-3p mmu-miR-3097-5p mmu-miR-412-3p mmu-miR-471-3p mmu-miR-488-3p mmu-miR-669g
